Regulator (lncRNA or gene): FGD5 (FYVE, RhoGEF and PH domain containing 5)
Species: Homo sapiens
Database: LncTarD

Positively regulated targets (1):
- RORA (RAR related orphan receptor A): Acute myocardial infarction, ceRNA(miR-195), apoptosis process(-); PMID 33174051
